Organism: Homo sapiens
Source: miEAA, HMDD precursor

microRNAs (1):
hsa-mir-142

microRNA set: Primary Immunodeficiency Disease
